Halothane
Homo sapiens, Harmonizome dataset CTD Gene-Chemical Interactions

A haloalkane comprising ethane having three flouro substituents at the 1-position as well as bromo- and chloro substituents at the 2-position. (Chemical Entities of Biological Interest Ontology, CHEBI_5615)

Link: http://ctdbase.org/detail.go?type=chem&acc=D006221
Set type: chemical
Association: gene-chemical associations by manual literature curation
Measurement: association by literature curation

Genes (32):
- ALB (albumin)
- CD69 (CD69 molecule)
- CXCL1 (C-X-C motif chemokine ligand 1)
- CXCL2 (C-X-C motif chemokine ligand 2)
- CYB5A (cytochrome b5 type A)
- CYP2A6 (cytochrome P450 family 2 subfamily A member 6)
- CYP2B6 (cytochrome P450 family 2 subfamily B member 6)
- CYP2E1 (cytochrome P450 family 2 subfamily E member 1)
- CYP3A4 (cytochrome P450 family 3 subfamily A member 4)
- FOS (Fos proto-oncogene, AP-1 transcription factor subunit)
- GPT (glutamic--pyruvic transaminase)
- HMGB1 (high mobility group box 1)
- ICAM1 (intercellular adhesion molecule 1)
- IFNG (interferon gamma)
- IL17A (interleukin 17A)
- IL1B (interleukin 1 beta)
- KCNK10 (potassium two pore domain channel subfamily K member 10)
- KCNK2 (potassium two pore domain channel subfamily K member 2)
- KCNK9 (potassium two pore domain channel subfamily K member 9)
- MAPK1 (mitogen-activated protein kinase 1)
- MAPK14 (mitogen-activated protein kinase 14)
- MAPK3 (mitogen-activated protein kinase 3)
- MPO (myeloperoxidase)
- NFKBIA (NFKB inhibitor alpha)
- NOS2 (nitric oxide synthase 2)
- POMC (proopiomelanocortin)
- PRF1 (perforin 1)
- PTK2 (protein tyrosine kinase 2)
- REN (renin)
- RYR1 (ryanodine receptor 1)
- STAT3 (signal transducer and activator of transcription 3)
- TLR4 (toll like receptor 4)
